GO term: histone H3R17 methyltransferase activity
Species: Macaca mulatta
Database: Gene Ontology annotations
Description: Catalysis of the reaction: S-adenosyl-L-methionine + (histone H3)-arginine (position 17) = S-adenosyl-L-homocysteine + (histone H3)-N-methyl-arginine (position 17). This reaction is the addition of a methyl group to the arginine residue at position 17 of histone H3.
Identifier: GO:0035642
Synonyms: histone methylase activity (H3-R17 specific); histone methyltransferase activity (H3-R17 specific); histone-arginine N-methyltransferase activity (H3-R17 specific); histone-H3R17 methyltransferase activity
Parent terms: is a protein-arginine N-methyltransferase activity; is a histone H3 methyltransferase activity
Aspect: molecular function
Evidence codes: IBA biological aspect of ancestor; IEA electronic annotation

Genes annotated directly (2):
- METTL23 (methyltransferase like 23): enables, IBA; IEA
- CARM1 (coactivator associated arginine methyltransferase 1): enables, IEA
